Mesenchymal cell, Stomach, Gastric Cancer
Homo sapiens, CellMarker 2.0

Cell Ontology: CL:0008019
Papers: METTL3-mediated N6-methyladenosine modification is critical for epithelial-mesenchymal transition and metastasis of gastric cancer. Molecular cancer 2019 (PMID 31607270)
Tissue: Stomach
Condition: Gastric Cancer

Marker genes (2):
- Vimentin: experiment (PMID 31607270)
- N-cadherin: experiment (PMID 31607270)
